MON1B
Homo sapiens, miEAA, miRTarBase mature

microRNAs (90):
hsa-miR-1178-3p, hsa-miR-122b-5p, hsa-miR-1249-5p, hsa-miR-125a-5p, hsa-miR-125b-5p, hsa-miR-1277-5p, hsa-miR-129-5p, hsa-miR-142-3p, hsa-miR-1470, hsa-miR-150-5p, hsa-miR-186-3p, hsa-miR-18a-3p, hsa-miR-190a-3p, hsa-miR-1913, hsa-miR-198, hsa-miR-2053, hsa-miR-2114-5p, hsa-miR-214-5p, hsa-miR-216a-5p, hsa-miR-216b-5p, hsa-miR-223-5p, hsa-miR-3120-5p, hsa-miR-3150a-5p, hsa-miR-3150b-5p, hsa-miR-3161,
hsa-miR-32-3p, hsa-miR-324-3p, hsa-miR-329-3p, hsa-miR-345-3p, hsa-miR-362-3p, hsa-miR-3660, hsa-miR-3664-5p, hsa-miR-3912-5p, hsa-miR-3920, hsa-miR-3924, hsa-miR-3940-3p, hsa-miR-3941, hsa-miR-4319, hsa-miR-4443, hsa-miR-4454, hsa-miR-4469, hsa-miR-4526, hsa-miR-4633-5p, hsa-miR-4639-3p, hsa-miR-4643, hsa-miR-466, hsa-miR-4667-3p, hsa-miR-4668-3p, hsa-miR-4727-5p, hsa-miR-4732-3p,
hsa-miR-4757-5p, hsa-miR-4775, hsa-miR-4789-3p, hsa-miR-4789-5p, hsa-miR-5001-3p, hsa-miR-5011-5p, hsa-miR-502-5p, hsa-miR-520a-5p, hsa-miR-525-5p, hsa-miR-532-5p, hsa-miR-544a, hsa-miR-548at-5p, hsa-miR-5580-3p, hsa-miR-569, hsa-miR-598-5p, hsa-miR-603, hsa-miR-648, hsa-miR-6507-5p, hsa-miR-6514-3p, hsa-miR-6515-5p, hsa-miR-670-5p, hsa-miR-6738-3p, hsa-miR-6740-3p, hsa-miR-6744-3p, hsa-miR-6749-3p,
hsa-miR-6760-5p, hsa-miR-6794-3p, hsa-miR-6797-5p, hsa-miR-6811-3p, hsa-miR-6867-5p, hsa-miR-6878-3p, hsa-miR-6885-3p, hsa-miR-6888-3p, hsa-miR-8063, hsa-miR-8088, hsa-miR-8485, hsa-miR-92b-5p, hsa-miR-93-3p, hsa-miR-937-3p, hsa-miR-99a-5p
